DrugBank Drug Targets
Organism: Homo sapiens
Source: Harmonizome
Sets of proteins targeted by drugs by manual literature curation

## Aminomethylcyclohexane
Genes: PRSS1

## Toremifene
Genes: ABCB1, CYP1A1, CYP1A2, ESR1

## Medroxyprogesterone Acetate
A steroid ester that has formula C24H34O4. (Chemical Entities of Biological Interest Ontology, CHEBI_6716)
Genes: CYP2C8, CYP2C9, ESR1, HSD3B2, PGR

## Amlexanox
Genes: FGF1, IL3, S100A12, S100A13

## LFA703
Genes: ITGAL

## Piclamilast
A monocarboxylic acid amide resulting from the formal condensation of the carboxy group of 3-(cyclopentyloxy)-4-methoxybenzoic acid with the primary amino group of 3,5-dichloropyridin-4-amine. (Chemical Entities of Biological Interest Ontology, CHEBI_47619)
Genes: PDE4A, PDE4B, PDE4C, PDE4D

## (2S)-N-(4-cyano-3-iodophenyl)-3-(4-cyanophenoxy)-2-hydroxy-2-methylpropanamide
Genes: AR

## Implitapide
Genes: MTTP

## Orciprenaline
A racemate composed of equimolar amounts of (R)- and (S)-orciprenaline. Used (as its sulfate salt) to relax the airway muscles and improve breathing for patients suffering from asthma or bronchitis. (Chemical Entities of Biological Interest Ontology, CHEBI_82719)
Genes: ADRB2

## Ioflupane I 123
An azabicycloalkane that is ecgonine methyl ester in which the N-methyl group is replaced by 3-fluoropropyl and the 3beta-hydroxy group is replaced by 4-((123)I)iodophenyl. Used for the imaging of dopamine transporters in the brain of adult patients with potential Parkinsonian Syndromes. (Chemical Entities of Biological Interest Ontology, CHEBI_68855)
Genes: SLC6A3

## RU79256
Genes: SRC

## Gallamine Triethiodide
Genes: ACHE, CHRM2, CHRNA2

## Desvenlafaxine
Genes: SLC6A2, SLC6A4

## Benazepril
A benzazepine that has formula C24H28N2O5. (Chemical Entities of Biological Interest Ontology, CHEBI_3011)
Genes: ACE, MTHFR, SLC15A1, SLC15A2

## CR665
Genes: OPRK1

## Ropivacaine
The piperidinecarboxamide obtained by the formal condensation of N-propylpipecolic acid and 2,6-dimethylaniline. (Chemical Entities of Biological Interest Ontology, CHEBI_60802)
Genes: CYP1A2, CYP2B6, CYP2D6, CYP3A4, SCN10A

## MDX-018
Genes: CXCL8

## Perphenazine
A member of the class of phenothiazines that is phenothiazine having a chloro substituent at the 2-position and a 3-[4-(2-hydroxyethyl)piperazin-1-yl]propyl group at the N-10 position. (Chemical Entities of Biological Interest Ontology, CHEBI_8028)
Genes: CALM1, CYP2B6, CYP2C18, CYP2C8, DRD1, DRD2

## D-phenylalanyl-N-benzyl-L-prolinamide
Genes: F2

## Hadacidin
A monocarboxylic acid that is N-hydroxyglycine in which the hydrogen attached to the nitrogen is replaced by a formyl group. It was originally isolated from cultures of Penicillium frequentans. (Chemical Entities of Biological Interest Ontology, CHEBI_43040)
Genes: ADSS1

## Anileridine
Genes: OPRM1

## ABT-510
Genes: CXCL8, FGF2, HGF, VEGFA

## GM6001
Genes: ACAN, ADAM28

## Sulfamethizole
Genes: ALB, CYP2C9

## Benzatropine
Tropane in which a hydrogen at position 3 is substituted by a diphenylmethoxy group (endo-isomer). An acetylcholine receptor antagonist, it is used (particularly as its methanesulphonate salt) in the treatment of Parkinson's disease, and to reduce parkinsonism and akathisia side effects of antipsychotic treatments. (Chemical Entities of Biological Interest Ontology, CHEBI_3048)
Genes: CHRM1, CYP2C19, CYP2D6, HRH1, SLC6A3

## Biphenylalanine
Genes: IGHG1

## RU85053
Genes: SRC

## GV1001
Genes: TERT

## CARBOBENZYLOXY-(L)-LEUCINYL-(L)LEUCINYL METHOXYMETHYLKETONE
Genes: CTSH

## Darbepoetin alfa
Genes: EPOR

